Organism: Canis lupus familiaris
Source: Gene Ontology annotations
Aspect: molecular function
Evidence codes: IBA biological aspect of ancestor; IEA electronic annotation; ISS sequence or structural similarity

Genes annotated directly (3):
- PLA2G1B (phospholipase A2 group IB): enables, IEA; ISS; IBA
- PLA2G15 (phospholipase A2 group XV): enables, IEA; ISS
- PLA2G7 (phospholipase A2 group VII): enables, ISS

Genes annotated directly: enables, IEA; IBA (13):
PLA2G4A PLA2G2E ABHD3 PLA2G4F PLA2G4E PLA2G2C PLA2G10 PLA2G4B PLA2G2F PLB1 PLA2G4D PLA2G2D PLA2G12A

Genes annotated directly: enables, IEA (9):
PLAAT3, PLA2G5, PNPLA2, PNPLA3, PLA2G6, PROCA1, PLA2G3, PRDX6, PLA2G12B

Genes annotated directly: enables, IBA; IEA (5):
- PLAAT1 (phospholipase A and acyltransferase 1)
- PNPLA8 (patatin like phospholipase domain containing 8)
- PLAAT4 (phospholipase A and acyltransferase 4)
- PLAAT5 (phospholipase A and acyltransferase 5)
- A0A8I3N3D5

GO term: A2-type glycerophospholipase activity
A glycerophospholipase activity that cleaves the fatty acid attached to the sn-2 position of the glycerol group of a glycerophospholipid. Substrates include phosphatidylcholine, phosphatidylethanolamine, choline plasmalogen and phosphatides.
Identifier: GO:0004623
Synonyms: phospholipase A2 activity
Parent terms: is a glycerophospholipase activity; is a carboxylic ester hydrolase activity
